Cell type: Emp, Yolk sac
Species: Mus musculus
Database: singleCellBase
Papers: Requisite Chromatin Remodeling for Myeloid and Erythroid Lineage Differentiation from Erythromyeloid Progenitors
Tissue: Yolk sac

Markers, PMID 33207205 (5):
- Myb (Myb proto-oncogene, transcription factor)
- Spi1 (Spi-1 proto-oncogene)
- Gata2 (GATA binding protein 2)
- Tal1 (T cell acute lymphocytic leukemia 1)
- Bcl11a (BCL11 transcription factor A)
